inhibitory extracellular ligand-gated monoatomic ion channel activity (GO:0005237)
Homo sapiens, miEAA, GO Annotations indirect mature

microRNAs (84):
- hsa-let-7a-3p
- hsa-let-7b-3p
- hsa-let-7f-1-3p
- hsa-let-7f-2-3p
- hsa-miR-1185-1-3p
- hsa-miR-1185-2-3p
- hsa-miR-1236-3p
- hsa-miR-1238-3p
- hsa-miR-126-5p
- hsa-miR-1266-5p
- hsa-miR-136-3p
- hsa-miR-136-5p
- hsa-miR-141-5p
- hsa-miR-1470
- hsa-miR-190a-3p
- hsa-miR-205-3p
- hsa-miR-211-3p
- hsa-miR-222-5p
- hsa-miR-26a-1-3p
- hsa-miR-26a-2-3p
- hsa-miR-26b-5p
- hsa-miR-297
- hsa-miR-3065-5p
- hsa-miR-30a-3p
- hsa-miR-30d-3p
- hsa-miR-30e-3p
- hsa-miR-3120-5p
- hsa-miR-335-5p
- hsa-miR-34c-5p
- hsa-miR-3529-3p
- hsa-miR-3679-3p
- hsa-miR-374a-5p
- hsa-miR-374b-5p
- hsa-miR-3924
- hsa-miR-4264
- hsa-miR-4270
- hsa-miR-4441
- hsa-miR-4469
- hsa-miR-4503
- hsa-miR-4518
- hsa-miR-4528
- hsa-miR-4639-3p
- hsa-miR-4667-3p
- hsa-miR-4691-5p
- hsa-miR-4743-3p
- hsa-miR-4768-5p
- hsa-miR-4778-3p
- hsa-miR-4778-5p
- hsa-miR-4789-5p
- hsa-miR-4795-3p
- hsa-miR-4797-3p
- hsa-miR-500a-5p
- hsa-miR-5011-5p
- hsa-miR-545-5p
- hsa-miR-548aa
- hsa-miR-548ap-3p
- hsa-miR-548t-3p
- hsa-miR-5580-3p
- hsa-miR-5584-5p
- hsa-miR-567
- hsa-miR-5692a
- hsa-miR-627-3p
- hsa-miR-6511a-3p
- hsa-miR-6511b-3p
- hsa-miR-6515-3p
- hsa-miR-654-3p
- hsa-miR-670-3p
- hsa-miR-6731-3p
- hsa-miR-6749-3p
- hsa-miR-6754-5p
- hsa-miR-6758-3p
- hsa-miR-6777-3p
- hsa-miR-6792-3p
- hsa-miR-6792-5p
- hsa-miR-6809-3p
- hsa-miR-6817-3p
- hsa-miR-6833-3p
- hsa-miR-6849-3p
- hsa-miR-6873-3p
- hsa-miR-6888-3p
- hsa-miR-7110-3p
- hsa-miR-7159-3p
- hsa-miR-98-3p
- hsa-miR-98-5p
